Cell type: Mesenchymal progenitor cell, Hind limb
Species: Mus musculus
Database: CellMarker 2.0
Cell Ontology: CL:0000134
Papers: Single cell analysis reveals inhibition of angiogenesis attenuates the progression of heterotopic ossification in Mkx -/- mice. Bone research 2022 (PMID 34996891)
Tissue: Hind limb
Condition: normal

Marker genes (3):
- Thy1 (thymus cell antigen 1, theta): experiment (PMID 34996891)
- Cd44 (CD44 antigen): experiment (PMID 34996891)
- Ly6a (lymphocyte antigen 6 family member A): experiment (PMID 34996891)
